# pyrimidine nucleobase catabolic process (GO:0006208)

Organism: Mus musculus
Source: miEAA, GO Annotations indirect mature

microRNAs (9):
- mmu-miR-3061-3p
- mmu-miR-301b-3p
- mmu-miR-541-5p
- mmu-miR-362-5p
- mmu-miR-340-5p
- mmu-miR-17-5p
- mmu-miR-425-5p
- mmu-miR-324-3p
- mmu-miR-19b-3p
